Organism: Homo sapiens
Source: Enrichr library Rummagene signatures
Set type: gene sets mined from supplementary tables of open-access papers
Resource: https://rummagene.com/

Labelled down (163):
AKR1C4, CYP4A11, ACSL1, PHYH, FAH, UGT2B15, SLC22A3, PRODH2, ARG1, LDHD, SLC6A1, HAAO, ACOT12, CA5A, UPB1, BTD, GATM, ENTPD5, UGT2B4, SLCO1B1, GYS2, CYP3A43, RDH16, ALDH5A1, UGT2B11,
AOX1, BHMT2, AKR1C3, SLC22A1, PANK1, ADH1C, HSD17B8, ASL, ALDOB, ADH4, PAH, SLC35D1, CYP27A1, AKR1C2, SLCO1B7, FMO4, ALDH6A1, HPD, GPAM, DDC, ADHFE1, ABAT, ALAD, CYP3A5, HAL,
SLC17A1, CYP4F11, PCBD1, CPS1, OTC, AKR1C1, ACADSB, SLC25A15, CYP8B1, GLUD1, PKLR, LIPC, HADH, ADH1B, AGXT, CYP4A22, DGAT2, AGMAT, XYLB, SLC38A4, UGT2B7, SULT2A1, PC, UGT2B10, ACOX2,
AADAC, DPYS, ABCB4, CYP4F3, ACOX1, EPHX2, ABCC2, G6PC1, ALDH2, CYP2C18, SORD, GRHPR, CYP2C19, CYP2B6, TST, PIPOX, FABP1, EHHADH, DAO, SLC27A2, FBP1, SUOX, SLCO1B3, SLC25A13, HGD,
UGT1A1, GLYCTK, DCXR, SLC6A12, UGT2B17, BDH1, ECHS1, BAAT, CAT, TAT, GLUD2, PFKFB1, SLC17A2, SHMT1, CYP4F12, FTCD, GNMT, ALDH7A1, NAGS, ETNK2, SLC25A20, CDO1, CYP2C9, MMUT, HMGCS2,
SLC26A1, ACMSD, HAO1, SLC2A2, AMT, KHK, DMGDH, ALAS1, ABCB11, ACAT1, CYP4F2, SLC13A5, PCK1, CYP2J2, SARDH, AKR1D1, CES2, SLC27A5, UGT2B28, SLC10A1, ACAA1, ESPN, HSD17B4, CBS, AQP9,
HAGH, MAT1A, SLC25A18, PCK2, ACAD11, ADH1A, AGXT2, ST6GAL1, PECR, GCDH, GLDC, GPT, HIBCH

Gene set: PMC6249977-12885 2018 5023 MOESM1 ESM.xlsx-Table S9-Table S9 Survival Analysis Of Down-Regulated And PKM2-negatively Correlated Metabolic Genes
Study: PMC6249977
